MP_INCREASED_B_CELL_NUMBER
Mus musculus, MSigDB 2026.2.Mm, Mammalian Phenotype Ontology

greater than normal number of cells that are formed in the bone marrow, migrate to the peripheral lymphatic system, and mature into plasma cells or memory cells; these cells are involved in humoral immunity

Exact source: MP:0005014

Members (259):
Hax1, Rgs3, Mfap2, Mtss1, Cmtm4, Ptpn22, Il6st, Dock2, Il18bp, Mlf1, Esr2, Arhgap17, Samsn1, Tnip1, Siglec1, Nfatc2, Sh2d1a, Prkdc, Car9, Ltbr, Rgs1, St6galnac2, Cd74, Clspn, Rag2,
Rasgrp1, Zc3h12a, Usp17lc, Tnfaip8l2, Ikzf3, Gt(ROSA)26Sor, Il10, Il2rb, Rassf5, Ifngr1, Fbn1, Klhl14, Sh2b3, Card11, Icos, Vav1, Lair1, Jak1, Klhl6, Cd209d, Tyrobp, Sh2b2, Prkch, Sh3bp2, Tlr8,
Pik3c2a, Magt1, Vpreb1a, Cyp19a1, Bach2, Myoz1, Kit, H2-Ab1, Lta, Cog6, Ccr6, Bcl3, Tom1l2, Timp2, Ccr2, Tnfaip3, Atm, Dicer1, Esr1, Fas, Unc93b1, Bclaf1, Stk4, Mir34a, Adgrg3,
Pdia6, Cdh17, Traf3ip2, Eps15, Lat, Bmf, Rorc, Tnfsf13b, Fli1, Cebpe, Tnfrsf13b, Paxx, Pnp, Aldh1l2, Sphk2, Fnip1, Cd72, Parp14, Bcl2, Efhd2, Ar, Pkn1, Cxcr2, Spi1, Kdelr1,
Gnrh1, Cd79a, Mir150, Zbtb1, Prkcd, Ighg1, Ebf1, Zap70, Pirb, Sphk1, Pik3cd, Avpr1a, Zfp318, Nedd9, Hsd17b11, Mfng, Slc33a1, Gapt, Cd79b, Arhgef1, Igha, Acp2, Abcg1, Irf1, Ptpn6,
Foxn1, Fam72a, Fcgr2b, Cd209a, 9430015G10Rik, Elf4, Cxcl13, Cd22, Was, Fen1, Tbrg1, Igkc, Aicda, Ighm, Itk, Rgs13, Pld4, Itgb2, Tgfbi, Dlk1, Ms4a1, Cd36, Def6, Nfkbia, Il2,
Clec4d, Fshr, Cdkn1a, C1qtnf6, Slco1a5, Rac2, Cd69, Wbp1l, Otud7b, Tnfrsf9, 2310022B05Rik, Nfkb2, Trex1, Ptprj, Elmo1, Cr2, Ighg2c, Sema4d, Kdm8, Fcmr, Birc3, Arhgef4, Madcam1, Bax, Aire,
Clpp, Fes, Ptprc, Tcf3, Ncf2, Tnfrsf11b, Lyn, Apoe, Blnk, Prdm11, Sik3, Myo1g, Dll1, Tlr7, Ets1, Pax5, Ftx, Nfkbib, Spta1, Inpp5d, Mark2, Cxcr4, Ptpn2, Id3, Tet2,
Arpc1b, Nudcd3, Lcn2, Col10a1, Ssbp2, Bcl2l11, Tank, Lilrb4a, Cxcr5, Vcam1, Lmbr1l, Kdm4c, Elk4, Runx1, S1pr2, Klrb1, Dph6, Bst1, Akap13, Son, Irf8, Tpp2, Myc, Scarf1, Jak3,
Lnx1, Tnf, Nlrp6, Plcg2, Niban3, Ncoa3, Ikzf1, Cdkn2c, Cttnbp2, Ppic, Siglecg, Dgkz, Ifih1, Tcf7, Cd6, Pdcd1, Rag1, Fasl, Itfg2, Xrcc5, Cyld, Pik3ap1, Mcph1, Zscan10, Pik3r1,
Tg, Rinl, Bank1, N4bp1, Polb, Zc3h12c, Ydjc, Btk, Cdkn2b
